Organism: Drosophila melanogaster
Source: FlyEnrichr library GO Biological Process GeneRIF
Set type: genes linked to the term through PubMed papers that mention both

Genes (10):
pasha, Rab5, drosha, bam, foxo, BigH1, Rbf, dpp, AMPKalpha, tor

Gene set: germ cell proliferation (GO:0036093)
